Regulon: HB33 binding targets (part 2 of 2)
Species: Arabidopsis thaliana
Database: Plant Cistrome DAP-seq (O'Malley et al. 2016)
Family: ZFHD
Product: homeobox protein 33
GEO sample: GSM1925742
Assay: DAP-seq on PCR-amplified, unmethylated leaf genomic DNA
Peaks: 14246
Target rule: peak summit from 1,000 bp upstream to 200 bp downstream of the gene start

Genes with a peak near their start, continued:
MEE27, AT5G48140, CBL1, AT1G64300, AT4G31430, DL1B, AT3G63095, ORP2A, NAC042, RIC10, AT1G77700, DIR1, ZFN2, AT5G27330, ATGA2OX3, AT3G50230, AT4G33740, OCT2, AGO1, AT2G32360, AT5G46190, AT5G03930, AT4G26120, AGP2, AT4G19500,
MYB72, EPC1, AT1G34360, AT1G72590, HB32, ACS7, IAA15, GRF2, MPPalpha, AT1G69520, LCR13, ATCSLB05, AT5G62650, VIIIA, AT3G16330, RKL1, AT3G47490, AT2G45720, RER1B, IAA11, ARA1, AT1G56460, IRX9, AT3G01513, AT1G05540,
AT3G56230, ADA2B, CVL1, AT1G61930, AT1G58220, EMB2816, AT1G29090, LAF1, AT3G29797, AT5G67610, LPPepsilon1, AT5G16740, TSK, AT4G30680, AT3G24420, AT4G20200, AT2G46308, AT3G53670, AT4G13840, AT1G12015, AT1G51130, AT2G17295, AT4G31805, AT1G68960, VAG2,
AT5G35995, AT2G04230, AT3G51950, AT1G77682, AT5G15070, HA9, SRC2, HDA15, AT2G38180, PTF1, AT1G20430, AT5G59410, AT1G51910, ACHT5, AT4G30540, CYP705A32, AT1G51030, AT5G26770, TPS13, MYB43, ROPGEF4, AT5G23550, AT4G15730, ATCHX7, SOB3,
MYB106, PNM1, AT5G60250, AT5G20050, AT4G08025, AT5G54400, AT1G03220, AT1G34440, TTL4, OFP14, AT2G28200, AT5G49600, AT5G27340, AT3G10040, AT4G15460, AT3G28270, AT4G13550, GID1A, AT1G67875, AT2G41910, BG5, COBL6, AT1G31370, SIGE, AFP2,
AT3G08030, DRP3A, CYCD3;2, PUX4, AT5G22450, AT1G10747, AT1G57660, SRO1, AT4G18372, AT5G55350, AT3G51290, AT2G28140, AT3G51930, AT2G05060, AT1G05710, AT2G37610, NiaP, YSL7, GLX2-1, AT3G60680, PLP6, AT2G25690, AT5G40710, AT2G40390, AT1G14170,
AT1G14550, PAP18, CCS, AT1G33090, AT1G19620, PIRL8, AT1G67325, AT2G19400, AT3G05810, AT2G35070, AT2G26240, AT5G48470, PLC9, AT4G31408, AGL26, AT2G36110, MPK3, AT1G18270, AT4G11030, iqd2, XRN4, GALS3, EXO70A1, ASN3, ARABIDILLO-2,
MYB11, AT2G14045, MIR414, AT2G03690, ORP3C, AT1G19230, AT5G26670, AT5G25950, AT1G14260, AT5G38790, CYSC1, IRX9-L, AT3G22410, ABI4, AT1G55220, AT4G34380, GDI2, IPT9, AtS40-3, AT2G34670, AT5G60520, AT2G17590, AT5G14770, AT1G76660, AT1G62421,
AT1G12340, MIR157a, AT1G37113, AT5G40410, AT5G56350, AT1G51120, RPL12-A, AT5G53780, AT5G27930, MORF3, AT4G26820, AT1G33100, GATA19, SCRL26, AT3G22800, EDA36, AT4G17690, TBL24, AT5G50020, AT1G65900, MIR393b, AT4G35850, AT2G46040, AT3G50810, RBL4,
AT2G20080, HMG1, WAG2, WIT2, AT5G54145, GONST3, AT4G30090, YSL4, LBD27, AT4G05497, AT1G06090, mtLPD2, AT1G09812, CYP705A12, AT1G71980, AT3G24690, EXPA9, AGO4, YUC7, SOS5, AT2G21110, AT2G42760, AT1G64290, RBL1, RBK2,
AT1G54575, CBL9, AT4G27840, SMT1, AT5G59770, DOF4.4, AT4G17940, AT5G19750, AT1G61667, GIF2, SAP130b, HGL1, AT5G40595, AT3G14240, AT5G38200, AT2G19572, AT1G11700, WRKY41, AT1G73200, AT5G01712, AT3G27110, AT2G17600, AT5G26840, AT2G15560, AT4G32610,
FAF1, AT5G52280, ERF2, AT5G33280, AT1G18280, AT4G16430, AT3G28640, AT3G10190, ARF16, AT3G10185, BGLU21, CK1, AT1G12850, BXL2, BGLU4, AT4G10860, AT5G55410, AT4G36590, AT5G56850, AT3G22730, TOM5, AT5G48740, AT4G21215, CYCD7;1, AT1G56610,
AT3G29300, AT5G01320, NAC100, AT2G47120, AT5G53140, AT4G08949, AT3G18060, SWEET11, NS2, AGP22, AT2G05830, NET4A, AT1G30860, ATDOF4.2, GDAP1, AT1G76580, AT4G10520, AT5G03500, AT3G25130, MPK2, AT5G07170, AT5G15780, GRP9, AT5G27980, AT4G25433,
AT1G51200, AT3G59830, LSH2, AT5G44150, AT5G25550, AT5G53500, AT5G13825, AT4G29890, AT3G57680, AT3G62650, AT2G31271, AT3G02242, SWP, AT2G37670, AT3G46770, MKK7, UMAMIT31, AT4G11290, TBP1, AT1G07795, ANNAT4, AT4G32375, MKS1, AT1G06440, CCB4,
AT5G55180, E1 ALPHA, M10, AT3G21450, RSR4, emb2394, AT1G77790, SPY, MLO11, ARI16, APE2, AT2G47350, AT4G12050, AT3G57280, PUP4, AT1G15772, SGF29a, LSM3A, AT5G61370, AT5G59790, AT1G56145, AT5G51310, AT1G06860, AT1G30690, PIP5K2,
AT5G11220, AT1G31510, ALDH10A9, AT1G54770, KCO2, AT5G12100, HP6, AT1G49360, AT3G49130, AT4G13180, AT4G01455, PHV, AT5G15120, AT5G12070, AT3G62960, AT1G26798, AT3G51110, OCT5, EDA40, RGL2, AT3G24250, AT1G63105, AT5G65580, AT5G01710, AMT1;4,
MYB39, AT1G43000, AT1G07220, AT4G26910, AT5G01860, RPS15AD, AT4G32460, VHA-A3, AT1G65120, AT4G39190, UPL4, AT1G52857, GDU2, LCR36, BGAL1, CASP1, emb1273, AT4G33890, AT5G18065, AT1G68070, RTFL16, SUS6, PDIL1-5, PGDH, AT1G72460,
AT1G30160, ABCG32, AT5G41690, AT1G04040, AGP4, AT2G37420, SUC7, GASA2, AT1G65710, LSH8, IAMT1, AT5G10620, AT2G36280, AT2G12646, ARP7, WRKY9, UBA1, AT4G21500, AT5G42430, AT4G37225, AT1G66060, AT1G55460, AT3G24190, MYB121, LCR69,
AT2G34730, AT5G24460, AT3G30200, EDA18, MAP3KA, TOC1, AT4G19860, NAC088, PEP7, AT3G13660, AT5G45670, ENODL20, AT4G23840, AT2G40260, ARO4, AT1G67430, AT2G14870, AT1G79300, AT4G11770, TPR12, AT1G76065, AT1G69485, AT2G03250, AT5G51080, ABCC7,
AT1G24210, SRF3, AT3G52605, EMB2763, AT3G51090, MAPKKK16, AT2G04495, AT4G16920, AT2G35200, AT3G45080, CDC20.3, eIFiso4G2, AT2G24130, AT1G21380, AGO3, AT2G15770, BRS1, PUM9, AT4G02660, AT2G02103, MYB115, KINESIN-12B, FH6, AT1G22980, AT4G26060,
EXO70E1, PAO2, AT1G19340, AT1G66720, AT3G29036, AT1G07460, ATHB-15, AT1G50070, AT1G07300, UGT75B2, AT3G19035, AT4G01925, AT4G39050, AT1G21140, CLPB2, AT4G03030, AT2G04800, MAPKKK19, AT5G42720, AT5G55210, FIB2, AT5G51770, AT5G56530, TPS02, AT3G25715,
AT1G49730, AT1G27710, PI, AT1G01320, IQD11, AT3G55390, AT3G61320, AT1G22230, AT4G15242, AT3G28958, AT2G43610, ATH1, AT5G04460, AT2G33490, AT3G28610, AT5G49900, AT3G13335, AT1G52155, AT5G19540, TBL2, AT3G16580, CYP77A5P, AT2G15260, AT4G32480, ILR3,
AT2G39130, AZG1, AT4G01890, AT5G08315, AT5G12920, AT5G20225, ARF13, RALFL32, AT1G63300, AT4G39720, RPA, TOPP1, RTFL5, AT4G36660, AT5G60580, MIR169k, AUF2, ZIP6, AT2G39300, SRF8, LBD37, AT3G58270, CXIP4, AT4G36770, AT3G24068,
AT3G21140, EIL3, NIR1, PEN1, AT2G02720, AT1G19190, AT2G37470, AT4G01600, AT3G29180, AT3G27416, AT1G68200, AT1G77580, AT1G21400, AT3G47020, AT1G31670, AFB5, AT5G55056, CYP79B3, AT4G36970, MYB27, NRT2.4, COPT6, AT5G06970, MYB113, CNGC18,
GSTU5, CYB-1, IMS2, AT1G57777, AT1G02074, SERAT2;1, AT2G35430, GATL10, AT1G56050, AT5G23920, DMT2, CPA, AtMYB103, AT5G50830, GUT2, AT1G77940, EMB1025, LIN2, RKD4, AT1G44960, AT1G72852, AT2G43660, AT1G54380, GMII, AT5G06480,
2-Cys Prx B, AT1G35290, ERD14, AT5G09755, AT1G05930, SVL1, AT4G19450, AT5G62780, AT4G19010, AT1G03010, TLP10, IQD29, PP2A-2, BLH3, AT3G19370, AT3G24517, AT2G03200, INT1, AT5G50170, AT1G18871, AT2G42885, PEX6, AT2G33175, AT5G54360, AT1G02960,
EDA16, AT3G49210, AXS1, AT5G35180, AT2G27770, HB21, RLP46, ET2, SK21, MIF1, AT5G39430, SK12, AT5G18404, LCR35, AT5G13920, AT1G70020, AT1G66810, AT1G26930, AT1G78860, AT2G20050, RPL21C, AT1G06070, SGR5, AT4G37235, AT1G29640,
AT5G35735, ELIP1, MLP34, GASA5, CSY5, HB22, NIP7;1, AT4G13190, AT2G23900, AT3G23350, SUB, MAP1B, AT1G15002, AT5G26060, PUB13, AT5G40800, CBL3, IPT1, MYB89, AT2G25735, AAE13, AVP1, AT5G01070, AT4G14385, AT2G33850,
AT4G35710, PAD3, AT1G08210, ATLP-1, AT2G34320, ATAF2, SBT5.4, OFP11, AAE3, ECT1, GRF9, AT2G43445, AT3G01250, CYCP4;1, BSU1, AT1G75770, AT4G36032, AT3G01202, AT1G53025, MDAR4, LSH9, AT1G77815, AT2G04280, AT5G47290, AT4G37409,
AT3G57450, AT3G62570, DML2, TSB2, AT1G77992, SKS2, AT3G59800, EXO70G1, BZS1, AT1G19025, CRR4, POR C, UCH3, AT2G27830, KUP9, ARSK1, AT3G46280, AT3G46400, AT1G56230, DUF9, XIG, AT5G44770, GH9B1, AT1G23150, AT5G28560,
HAT22, TCP4, TADA, AT5G19030, PUMP1, AT1G32190, LGT9, AT2G22807, AT3G10310, PUP3, ZCF37, PTI1-4, AT1G53420, AT1G29770, CYP81F4, TGA4, FKBP12, AT4G32330, AT4G29700, TET8, NADK1, AT2G17210, AT1G47278, MC9, GSTU19,
AT1G73770, AT5G39370, HTA10, AT3G09950, AT1G68930, AT5G66720, AT1G22470, AT5G64343, AT2G18370, AT5G46140, bZIP75, AT3G49520, SPS2, AT4G37530, PVA12, AT1G36390, AT1G67820, AT4G15563, CRC, NAC032, IM, CPK30, FIP37, AT3G27270, AT5G65609,
AT1G23000, AT1G71950, AT4G10170, AT3G15240, AT2G42425, BME3, AT5G06770, AT5G39010, NAC2, AT1G01990, HTA13, AT3G62735, AT5G55507, AT5G09975, SLAH1, AT1G27610, AT5G19110, SCPL12, TBL42, AT1G18780, AT4G31320, AT5G07225, AT5G43175, TRM34, AT5G08139,
PIP5K1, AT1G69060, SYP71, FRO2, AT1G19394, AT5G48657, UMAMIT32, CIA2, BRCC36A, PP2C5, AT4G18070, AT3G49610, AT1G30090, AT5G18130, PUM14, AT3G21490, CYP81K2, AT5G26110, EXLA3, MPK17, AT2G31100, LBD14, AT5G37790, ABF1, AT3G01705,
AT4G31420, AT5G53100, AT1G74780, AGP41, AT3G15350, AT5G52760, CTF2B, ABCG10, AT3G19663, AT1G34520, AT1G52050, TPR7, AT3G45840, UGD1, GIS, AT5G26890, BSK3, AT3G45638, AT3G47170, AT3G49305, EMB25, AT1G77770, PUM4, AT1G73885, AT3G27470,
AT5G67390, AT4G34600, RALFL20, SCL30, AT4G36850, TRFL1, AT5G39230, STS, AT4G29590, SAP, ACT12, Haspin, AT5G22080, AT4G13690, AT3G09960, AT1G73875, DOT1, AT4G07515, AT2G45910, XTH33, AT2G28220, AT1G10770, AT1G59710, AT2G03810, SNL3,
AT1G21770, ATMS1, AT2G15610, AT4G23000, AT5G23930, AT3G13140, AT5G54165, AT3G60320, ENP, EXPB2, AT2G37035, emb1441, PBB2, AT3G25150, AT1G47271, PUP17, AT2G03240, ISU1, AT5G01881, AT3G51390, AT4G18850, PME3, AT4G02120, AT1G11860, AT1G76170,
AT4G22110, NF-YB2, AT5G58787, ACR4, AT3G44020, IRX15, AT5G37560, IQD19, AT2G31425, AT1G26330, AT3G45690, AT5G59055, AT5G60460, SCRL24, AT4G18425, GLR3.4, AT5G48515, AT1G67160, AT3G60560, AT1G50060, AT2G28410, CHIL, AT5G22020, AT2G05632, AT3G32040,
ENODL9, AT3G27025, AT1G14240, LCR32, AT5G63150, CPN60A, cPT5, AT2G33710, AT5G57610, AT5G13660, AT4G09647, AT3G02125, HAP2, AT5G66650, AT1G28240, VIP2, AT4G24760, AT1G10652, cPT8, AT5G04347, AT5G40790, HTB11, TIM17-2, B70, AT1G05270,
AT4G21910, RR23, AT5G52020, AT1G47680, AT5G57670, AT3G47347, AT1G11380, AT4G03940, CYP96A4, AT1G12855, AST91, AT5G23212, NIP5;1, AT3G05640, CLPS3, NAC1, PAP13, AT4G30230, XRI1, STI, AT3G03680, AT3G07810, AT4G23780, AT1G20880, AT1G07050,
AT5G47635, AT4G26350, AT3G62330, AT1G26796, AT1G70100, CLPP6, SPA2, PBE1, AT4G22470, AT5G51630, AT1G31790, TRI, AT3G59480, NFD4, AT3G06180, AT5G02640, AT2G46493, AT4G00920, RSL4, ASF1B, AGL49, RALFL14, AT5G02025, AT1G29100, AT3G07760,
AT1G54440, AT5G47700, AT1G28590, SULTR1;1, TUA3, AT5G12350, CSLD4, AT1G14230, LPA1, MPK20, VSR1, XTH2, AT4G12830, AT3G30580, AT2G05220, MTM1, AT2G35910, AT2G40580, CYCA3;3, NF-YA8, AT3G49744, PAR2, FAR5, AT5G05820, AT3G61763,
LDL1, AT5G10200, TOE2, IRT1, AT1G02670, AT2G11851, AT4G10780, AT1G80940, AT3G53940, XTH8, cwINV4, AT1G49952, XT2, CDG1, RIN13, AT2G10930, AGL6, ATMDAR2, cwINV6, AT2G26690, AXR3, AT5G25040, AT5G10340, AT4G39700, EIR1,
BBX28, IAA16, AT2G17830, SOG1, AT3G02065, MYB73, AT1G73950, AT4G30170, AT1G58265, LpxD1, AT1G64800, AT3G44810, HTH, PRL1, AT2G43018, AT5G44380, GLX2-4, MUM2, MYB99, NAP12, AT1G36050, SWN, AT2G14835, AT5G61290, AT1G16905,
POLD4, FOP1, GA2OX8, AT5G64130, AT1G36960, AT2G40110, ESK1, PFN2, AT1G80325, MSR1, NRT1.8, AT1G27213, AT1G32740, AT4G39820, SNRK2.5, AT3G60780, AT2G30810, BAM1, AT1G59800, ASG2, AT3G50780, BGLU46, FMO GS-OX5, NAC045, AT1G12500,
PRR2, AT4G26310, AT2G30120, DES1, MIR159c, AT2G38905, AT2G30985, AT1G32470, ORC3, AT2G32795, FLC, AT4G02715, RCI3, PAP15, AT3G19895, TBL27, MYB2, UGT71C3, AT2G45434, NAC041, AT3G10180, AT2G30090, BGLU22, AT3G29000, AT5G06330,
MED32, AT5G06490, CYP71B25, GSR 1, ATBETAFRUCT4, MYB57, AT4G22750, GA3OX2, AT3G43402, AT5G46325, AT1G77830, TPS4, ECT9, AT3G51230, MIR405d, AT4G13370, AT2G45460, AT5G19730, FLA9, PLDP2, GSL04, AT5G02080, AT2G17650, YUC2, AT1G19530,
AT5G51340, FUS6, AT5G10130, AT3G30380, AT1G23149, AT2G43780, AT1G21528, AT4G22214, BZIP53, AT4G14980, AT3G54400, AT1G14180, AT4G33150, AT3G23850, LDL3, AT4G23350, AT5G25960, UCH2, ZIP1, TCX2, AT2G23118, AT2G44410, MTPB1, AT5G23400, AT4G27620,
AT2G22230, AT4G25160, QS, AT2G22530, VIM4, AT1G63480, AT2G36580, AAE7, AT1G42440, AT2G28450, AT5G20885, AT2G33890, AT5G35732, AT2G19320, MCM5, UK/UPRT1, HB-7, AT5G56890, AT2G33830, AT3G23450, WAK1, AT5G40510, AT3G56610, AT3G13900, AT1G27850,
MAC3B, TRH1, AT1G68080, AT4G29570, AT2G30115, AT3G20610, RHB1A, AT5G04160, AT3G29630, AT4G31410, AT2G18162, AT3G11130, AT1G21200, AT3G62730, mtLPD1, SAMC2, TPPB, SFR2, AT3G54040, BON2, AT4G37420, DRNL, ECA2, BZIP60, SLD5,
AT2G12905, AT5G35945, AT4G29450, ZIF1, AT1G44191, AT5G19960, AT2G33780, SAC51, AT3G61678, ADH1, AT3G58000, AT3G05685, AT5G23690, AT2G22880, AT1G09245, CIPK4, AT2G34150, GulLO2, AT1G35250, ERD5, AT1G73570, SPP1, AT2G26730, IPK2a, AT2G06090,
AT3G05170, AT3G28580, CYP71B20, AT1G03020, CWLP, CAT7, AT5G54062, AT2G25320, AT1G71320, FAR7, AT5G67455, SUP, ZFP6, CDEF1, AT1G52200, AT1G73130, SSL1, AT4G12540, LUL3, AT1G15470, AT4G00880, AT5G59990, AT3G62220, AT3G02890, AT1G45207,
AT1G59865, RPP27, SRT2, ASG8, EMB1674, PSAE-1, AT5G66910, LBD29, AT1G77460, CIP7, AT1G59535, WRKY39, AT3G57990, AT5G43830, AT4G09930, AT3G19530, MKP1, AT3G26920, AT3G13670, MS2, AT5G60805, AT1G63850, AT3G27590, IRX1, AKR4C11,
ARF19, AT3G04850, AT1G51840, AT3G50320, AT3G11350, AT5G45910, AT3G56408, ATATH8, AT1G59835, AT5G47160, CNBT1, AT2G44010, NCED2, AT3G15260, PA200, AT5G47390, PIMT2, AT4G36820, AT3G22421, TIM, AT5G19090, AT2G16385, KUP6, BAM2, AT4G01910,
CDT1A, PUB19, GAUT14, DXPS1, AT1G07210, SK19, AGP7, PLDGAMMA1, AT1G72010, CIPK22, AT3G46840, AT3G44780, AT5G59110, PSD, AT4G16146, AT2G04480, CPR1, PERK4, EDA11, AT3G09975, AT1G22890, AT1G34050, AT3G46390, AT2G32788, LACS9,
AT5G24610, AT3G44080, AT4G08267, AT2G04740, GSTF11, AT1G51540, AT3G45245, PS1, AT1G60750, AT3G07425, AT1G61353, LETM2, ACT4, AT2G39975, SPX4, NST1, AGK2, AT2G46120, AT1G68180, AT4G02690, AT5G09510, AT3G04980, UCP5, GS2, AT4G39830,
ORG1, CHX26, ROPGEF1, AT1G67780, LEA18, ADC2, AT5G44080, AT5G25757, AT3G62499, AT3G11890, AT4G27595, NF-YA4, ECT8, ANAC087, AT3G46850, BON3, HMGB2, AT1G73760, AT1G57540, SNL6, SUC5, AS2, FBS1, AT2G43150, RSL2,
AT1G75000, GFAT, AT1G29290, AT5G41870, AT1G26380, AT3G61610, AT5G62760, AT1G19170, AT2G05310, AT1G27200, KTI1, PAP19, AT5G35560, AT1G55550, ABCG39, AT5G09940, AT4G29310, AT5G12440, AT2G26940, AT3G25080, STY1, IDD2, SAMTL, CYP76C1, BAS1,
AT2G28315, BGLU45, AT2G22420, AT2G24040, SUVR4, TRFL4, AT5G43930, AT3G09510, AT5G46100, AT3G10815, AT5G43920, CLPX, AT4G00300, AT5G02580, cdc2cAt, AT1G19968, CYP97A3, DTA2, AT5G60370, Cand3, MOT1, TBL6, AT3G54130, AtPOT1b, AT4G37880,
GATL5, CID7, LSU1, AT3G05860, AT2G46150, AT5G45120, AT2G47550, AT1G66360, AT5G35526, MSP2, NGA1, AT4G31740, AT5G15500, AT5G19430, DER2.2, AT1G48190, CERK1, AT5G52070, AT4G31140, NRT2.2, AT3G60660, XBAT33, AT3G12850, GLR1.4, HSD6,
GLT1, AT3G08947, MYB98, EDS1, RABA2b, AT5G41614, BG1, AT3G24513, PSK6, AtIPCS3, AT5G26617, AT5G09760, GRX480, AT5G52420, AT2G42100, AT3G10200, AT2G29520, AT4G39363, AT5G11412, MIR403, AT5G67170, AT5G14480, RAP2.4, NHL3, MYB21,
AT2G18560, AT1G56418, AT1G13990, AT3G11930, AT1G13609, APC10, AT4G38810, IQD16, AT2G35280, AT2G16530, AT1G68920, AT3G26130, BTS, AT5G24050, XCT, AT3G21940, AT1G61310, AT1G21090, AT4G12140, AT1G43040, DEL3, AT4G20820, FQR1, AT1G65342, AT1G23340,
AT5G58520, CLE8, AT1G62840, MYB85, AT3G55190, XTH16, RFO1, AT2G26600, AT4G32605, CXE12, AT3G22810, SMO1-1, AT4G32470, HIPP21, CEL5, AT4G33310, AT1G06148, AT5G59140, AT2G47280, AT5G40620, AT4G28650, AT2G18220, AT1G76190, AT5G07860, AT5G62280,
AT4G09160, AGL48, AT2G03780, AT5G06980, AT2G17000, AT4G08960, AT3G01930, ABCG35, MAKR2, AT4G10800, AT3G48510, DEL2, AT3G59730, AT1G44608, AT5G44010, AT4G28290, AT2G10537, AT2G36560, AT4G14350, AT3G29970, RABA5E, AT3G10195, OFP7, AT1G21440, AT5G37280,
emb2739, AT3G18460, AT4G10190, ORP1C, BUB3.1, AT1G05290, AT1G73560, GOA, AT5G25990, LCR72, SHW1, AT4G22320, RANGAP2, AT5G57747, AT3G13227, PGL34, MLO4, AT4G19970, RABG3d, AT3G07270, AT5G61400, AT2G41670, VHA-A2, AT1G67640, ROC7,
AT1G05990, AT3G63380, AT5G47300, INT4, AT1G04320, NAC096, AT1G06135, RGE1, AT3G52920, AT5G05670, AT3G04050, COBL1, AT5G38610, PPOX, AT2G21760, AT5G42591, AT5G15050, AT5G03220, AT5G59530, AT4G19670, ERS2, AT3G06130, AT3G15080, AT2G36410, AT4G15150,
EBS, AT1G51035, AT1G80120, GAUT11, AT2G25737, AT1G09490, AT3G47342, AT4G13230, AGD11, LPPepsilon2, AT4G38200, AT5G22791, AT1G42710, AT1G29790, AT3G01345, AT2G43890, LOS1, GSTF10, AT1G28375, AT5G35510, AT3G22850, AT4G10030, AT3G51400, At17.1, VIP5,
PRPL35, AT2G40310, PAR1, AT3G04903, AT2G30620, TAF8, AT5G65040, HMA5, AT4G33110, RKD1, CCP2, AT5G58784, BGLU7, LHY, AT5G06730, PSAK, HOT5, AT2G44600, AT1G61320, AT1G29060, AT3G25970, AT3G26747, AT1G29620, ACR3, AT2G03667,
AT1G14210, AT3G25577, DEG9, cpHsc70-2, AT4G31930, ORP1B, FdC2, AT3G18362, AT2G36090, AT1G14470, SPH1, DA1, AT4G05018, SAR2, TIP2;3, AT4G14020, AT4G15620, AT1G63110, AT5G26080, UNE1, AT5G05070, ANNAT7, AT1G16860, AT1G71970, AT4G16850,
SEN2, IDH-IV, AT2G03310, ARAD1, VPS11, GolS3, AT5G51520, RCY1, AT1G12530, AT3G59430, AT1G59570, AT1G43667, GTR2, AT4G23590, AT5G40900, AT4G19750, LBD40, AT1G65010, AT2G02960, UMAMIT21, AT3G60770, AT3G23270, DHDPS2, AT3G26510, ATA27,
AT1G77650, AT5G22050, AT3G45740, PDLP3, AT5G36000, AT5G42000, DME, AT1G43770, AT5G64480, AT1G69550, AT1G75800, AT5G38370, AT4G18570, ACO3, GATL7, AT5G27220, EML1, FDM3, AT1G72700, GRF1, AT2G30766, AT2G43670, CML42, AT5G10770, PGI1,
AT3G60080, AT1G29760, AT2G45120, ADPG1, AT2G46915, CAF1, PCK2, AT5G14030, AT2G18010, AT4G25835, AT5G15510, AT5G24316, AT5G45840, AT5G56240, PME2, AT1G10390, CM3, BOP2, AT2G19530, PP2-A15, TET15, GPT1, AT3G01690, GGPS2, MIR163,
XBAT32, AT2G28680, AT1G64890, ATSYTF, RAP2.9, AT5G04970, AT5G04480, SBP1, AT3G23950, AT3G43670, AT4G33700, AT3G59170, AT2G16881, NADP-ME2, AT2G13623, AT4G02485, AT5G15260, STP2, SCRL6, CLPR4, AT2G21930, AT1G61660, MES4, AT3G58880, WIN2,
AT2G03821, AT2G25800, MENG, AT4G30350, AT5G39960, AGD13, Plsp2A, CYP82G1, AT3G17060, AT3G05260, AT4G39420, AT1G64142, AT2G36500, AT5G43680, AT3G14220, CYP90D1, AT2G30820, AT1G29520, AT3G26700, SPT16, AT5G05240, AT4G15450, AT2G27180, AT5G43040, AT4G39320,
AT3G13435, RALFL13, AT1G31940, AT3G29680, AT3G20557, AT5G01870, AT3G20350, AT1G18130, AT5G07030, bZIP7, AT4G33620, AT1G12600, AT1G30910, PSK3, NPC1, AT2G17110, EER5, AT4G13580, SAM1, AT5G44730, MYB70, AT2G04540, UBP3, TOPP9, AT5G56390,
AT1G79910, AT1G68820, AT2G20870, AT4G24590, PKL, GSTF6, BIR1, AT2G19980, ECP63, AT1G53635, AT4G19940, AT5G23110, AT1G27210, AT1G09060, AT3G15605, AT1G26240, AT1G30470, AT4G00755, EOL1, AT2G24550, AT3G48860, MYB105, AT1G72580, AT1G42430, AT5G21950,
AT4G37660, TED3, AT1G12390, AT2G19970, AT5G06380, IAA20, AT5G05060, GH9B10, QRT1, AT3G27350, IDD11, AT2G40570, RLP5, ACT1, HCF153, AT2G22821, AT2G36260, CAM4, TIM9, AT5G10290, AT4G16563, AT3G13040, AT2G27950, AT1G35461, AT5G65240,
AT1G70900, AT1G33230, MIR168a, AT5G55855, AT1G44940, RBOH F, AT1G76460, AT2G02730, PPT1, AT5G50345, CYP94C1, PMD2, AT5G45470, AT3G16160, AT3G14140, MRPL11, AT1G32720, TAR1, AGP14, STP11, AT1G68600, CYP71A25, AT4G25940, WRKY65, AT5G03445,
AT5G02170, EDA5, AT5G50360, emb2184, AT1G28400, AT1G21695, AT3G15770, VLN4, AT2G09388, AT3G15250, AT1G29470, CSLA02, AT1G30820, AT2G18840, AT2G38480, RVE2, ELM1, AT3G45070, AT5G63300, PEPR2, AT5G37650, AT5G38010, AT3G21310, AT3G02290, JAL33,
RLP56, ABCG20, AL7, AT5G39240, MEE59, AT5G49990, ATL4, DEG2, AT2G01800, AT4G19920, PXN, CESA1, MYB67, AT5G46320, LAS, AT2G04235, AT1G14780, AT3G45630, AT4G10730, AT4G35030, AT4G35510, ABCB29, AT1G55230, AT1G72350, LCR40,
RRP41L, MAPKKK14, AGD9, AT1G53070, TIC55-II, AT2G31420, AT1G21950, AT5G51380, AT1G58025, RHA2B, CRCK2, AT1G61065, AT2G28401, AT2G28690, AT2G25190, AT1G14590, AT4G35985, AT1G55205, AT1G57780, AT5G17580, AT4G03115, ARI14, AT1G75600, AT3G57210, AT5G47980,
AT3G25597, TTN5, NAC090, AT3G46190, AT1G44835, AT1G74820, NSH3, AT4G00390, AT1G71810, AT3G23160, AT1G11120, CLE22, AT1G66490, MIR395c, AT4G10870, WRKY18, RPF1, AGL95, AT2G14390, AT4G28670, AT5G41810, PAPS3, AT4G16240, AT3G45935, MEE15,
AT2G36255, AT1G68568, AT5G44860, AT5G40590, AT1G10440, AT5G55340, SPS1, CYP702A1, AT2G43320, ARR11, CSLD5, AT3G17800, AT4G17440, GSTU1, AT5G60730, KNAT2, NANA, AT4G01180, AT3G46990, SEC1B, TPS5, AT3G32052, AT1G29785, CYP94B1, AT1G76980,
POLA3, AT5G55220, RCI2B, AT3G61960, AT2G06908, AT2G22160, AT1G16950, SHH1, CCB3, DML1, bZIP2, AT4G18540, AT5G15910, AT2G16460, AT1G73480, AT3G55070, AT3G27240, mMDH2, HTA12, RBE, AT5G39365, ERD2B, AT5G54480, AT5G43520, AT2G32750,
AT1G26320, AT1G29530, MKK9, AT2G02570, AT3G32980, AT2G05970, OEP16-3, PE11, 4CL5, AT3G62350, AT5G65920, AT5G19590, CYP724A1, AT3G62560, AT5G37740, AT5G37290, PLS, AT3G62336, YUC6, AT4G35837, TPS10, AT3G49220, RABC2A, HK5, BPM2,
MIR172e, AT1G13607, AT3G15200, PDLP2, ANAC026, AT4G23970, AT5G53592, AT1G02810, AT5G41590, AT4G29750, AT2G10921, AT3G28956, NAPRT1, MIR846, AT5G12050, AT5G17850, NUDX27, AT3G28940, PLL1, GATL3, CESA6, AT1G53710, AT3G58250, EDR2, AT1G52350,
AT4G11900, AT5G17847, AT5G10946, AT3G13594, AT4G32750, AT2G26360, EXO70H7, VAR1, FDH, AT3G21360, RR12, TDT, NAI1, mtACP3, AT5G10950, AT1G78750, RH20, AT1G44010, AT2G18070, AT1G20240, AG, PPR596, PGL4, CYCD6;1, AT3G55860,
AT3G60200, AT3G23750, AT4G12820, AT4G33070, AT1G60590, emb1129, HYD1, AT4G10530, AT2G14440, AT1G24148, AT4G22730, AT3G42780, AT4G28350, AT1G10000, AT1G47470, AT1G54420, AT5G36200, AT3G59680, AT3G02610, AT5G66050, AT3G49055, ROS4, AT1G54410, AT2G19050, UMAMIT26,
AT5G64341, LHCB4.1, AT1G02710, AT2G02910, POB1, AT2G24880, SRO5, SDHAF2, AT1G35420, AT4G20880, AT1G14940, AT5G45475, AT5G46550, IPT5, SNC1, MLP329, AT2G01023, SWEET4, BST1, OBP2, AT3G27340, PSY, AT2G16860, AT1G75400, AT1G30920,
AT5G56020, ERF8, AT4G01650, AT4G17790, AT1G27385, SPA1, AT3G19030, AT1G62886, AT1G19410, AT1G53640, AT1G56630, AT1G11020, AT2G42080, AT2G40070, SMG7, AT5G38310, AT1G51160, LBD23, AT1G50290, AT4G19580, AT1G07920, PHL1, PAP9, AT1G60913, AT4G12950,
TPX2, AT1G30845, AT3G48490, AT2G14510, CAM3, AT5G48960, PIRL6, AT2G35580, AT3G07150, AT5G60720, AT3G48210, AT1G32710, CXE18, ICK6, AT3G23310, AT4G33905, CKL13, BGLU18, AT5G49770, AT1G69890, AT3G26340, AT3G24530, AT4G22485, A/N-InvD, AT2G30615,
AT4G02410, AT1G30670, AT5G48490, AT1G53560, AT3G53402, APD1, NAC011, AT1G10040, RALFL21, SS1, SPS2F, AT2G36570, SDH2-2, AT4G32020, AT1G54460, AT1G76010, VGT1, ERD2, AT5G16640, AT5G10750, AT3G14185, AT3G04760, HB-2, AT1G23050, AT3G27390,
TFIIIA, SECE1, AT1G06450, CSLA14, AT1G18470, AT1G45332, AT3G12915, ARL1, AT1G66420, AL4, AT5G54130, ACA1, AT1G26771, AT5G12880, LGT8, GRP17, AT2G24735, SWI1, AT5G25050, AT2G13463, AT1G76940, AT4G30020, CRK14, GSTF14, PAB3,
ST4B, AT5G48460, AT3G15570, AT3G07890, AT1G44050, PLL3, AT4G23432, AT5G58920, AT1G13610, FUT12, UBC4, STP4, GLR2.9, MTO3, IQD28, AT5G61300, APT1, AT1G78030, ATG8F, URO, AT5G65880, NGA3, AT5G41460, AT1G50630, AT5G08320,
AT5G51140, MPK6, ABCI18, AT1G17345, AT1G04390, GPAT4, AT4G07965, YLMG1-1, AT5G63990, AT5G60680, NHX3, AT3G19010, AT1G71140, AT4G00980, AT2G05320, AT5G38500, AT5G01365, AT2G33205, CYP79C1, TBL41, AT5G51180, HB-3, AT5G22430, ATM, AT4G33985,
FLA5, AT3G01740, DEG14, TBL9, FAC1, MSI3, SYP23, YUC5, CYP705A33, AT4G04745, AT5G42146, RGF7, AT5G57770, CKX3, AT3G18952, YY1, PCAP1, AT4G14300, MIR167a, EMB1467, GASA3, AT1G80520, AT5G54569, AT5G11660, AT4G14730,
MYB109, LSH5, AT3G20030, ARV1, MYB22, AT5G55660, NSL1, AT3G27250, AT3G12930, AT1G61960, PIF3, SCAMP4, MIR391, RHS13, IRX14, AT5G17080, PIRL5, CSLD6, AT3G20590, SOT16, AT3G04732, AT1G07750, AT2G44140, AT1G10050, EC1.2,
AT1G08170, AGL97, AT5G50410, AT5G06670, AT3G06200, AT1G50575, AT3G62940, SK2, AKR4C8, AT5G14560, AT3G52570, XTH6, AT5G09620, ARR9, ATPK7, TIC110, UNE9, GAE3, AT1G52565, AT1G11560, CRF5, HUB2, AT4G30400, AT3G56600, SDG4,
AT2G18360, AT1G45243, AT3G10300, TTG2, AT3G54100, AT5G13310, AT3G26910, ARF3, AT4G26790, EPS1, AT2G25270, CPK29, KCS20, AT4G33710, AT4G18930, AT3G16117, AT1G54530, AT1G19835, LP1, AT5G65820, WRKY40, AT1G68400, AT2G38830, AT5G46900, AT1G73230,
AT1G19710, AT5G42567, AT1G57620, VPS54, AT5G49870, OMR1, AT2G42040, AT3G44370, AT3G59650, AT1G35320, IOS1, AT3G51057, SKdZeta, AT1G75717, AT1G08180, AT1G78140, AT1G02320, AT4G08850, QRT3, AT2G26200, AT5G26692, RTE1, AT5G58530, ASP5, TRFL9,
AT1G10190, AT5G63350, AT3G26050, NAS2, AT5G61997, HAT1, MRB1, AT3G61420, AT2G35208, AT5G07322, AT5G06700, AT3G10290, AT3G08943, TO1, CLA1, tny, MYB84, AT4G14390, WRKY53, AT1G73210, AT3G26800, MIR857, IPP1, AT5G41280, ERF4,
GH9B12, AT1G11765, PBS1, AT1G75891, RHD6, AT3G23930, AT1G10740, AT4G13990, GTG1, LOH2, AT2G32240, AT1G15400, AT2G33390, AT5G64460, AT3G26511, PGR7, Cand7, AT5G65660, PTB3, AT3G10790, AT3G44700, AT1G05562, CSI1, AT1G55690, AT4G12617,
AT3G28660, AT1G42525, AIR1, AT3G62070, AT2G29340, AT2G33255, AT1G77840, INT2, AT2G27410, ORP1D, CHX6A, AT4G16444, AT4G17718, MYBR1, AT2G30430, AT4G18060, AT2G16880, AT5G57070, AT1G67330, AT5G14020, XTH20, AT4G01330, AT3G49320, AGT2, AT2G38920,
ZAC, AT5G65650, TPS14, ARA6, CLE17, HAI2, AT4G05630, AT4G20320, AT4G27654, AT2G01818, AT4G36000, AT5G55750, AT5G63620, AT5G56200, AT1G17350, AT1G28030, WCRKC1, AT1G02300, AT5G51845, AT4G00905, AT4G39530, FBA8, AT3G29110, AT4G16550, AT4G09060,
AT5G46560, AT5G17200, AT4G10603, AT4G00872, NG1, ZFP5, AT3G12775, AT1G68630, GRF3, HAM2, AT2G41231, RR10, GBF2, NPC3, CP1, BG3, AT5G41490, emb2170, AT4G12450, AT5G20840, AT5G36130, AT5G50340, AT3G43660, AT5G43535, AT5G65180,
AT1G73110, AT1G73470, AT5G20030, AT1G53050, AT1G04360, ROPGEF5, AT1G11990, AT5G18550, AT3G45410, AT4G31060, AT4G34800, AT1G75880, AT1G26773, NLP7, AT1G64830, AT2G28810, AT5G39580, AT5G40460, AT3G13340, ALA1, PRA1.H, NDF5, AT1G64840, CKI1, AT3G57200,
MIR842, ATS2, SLP2, TBL3, CYP71B19, AT5G59000, AT5G54200, AT2G23910, AAP8, AT3G03700, GLN1;5, LNG1, AT4G32285, YSL3, CYP71A12, FUT11, SCRL12, AT5G17830, AT1G31240, LCR23, PAP2, AT2G25310, SDE3, AT2G27229, HWS,
AT5G15265, AT3G19660, CYCA3;4, ELP6, AT4G32760, FYD, ABCB6, CRK10, PRK4, CBP60G, AT3G27050, AT1G47900, AT2G25482, AT1G11550, JAZ8, EHD2, P5CS2, AT5G26700, CBL8, AT5G40660, AT3G47348, MAP70-5, AT3G26440, FMA, PKT4,
NF-YA3, AT3G50505, AT4G21630, CYP86A2, AT4G30910, AT4G10450, UPL5, RGL1, LAX3, AT5G27860, AT3G21460, AT5G63460, AT1G62070, AT5G66985, AT4G01130, AT5G28237, AT1G43665, AT2G21045, AT1G05340, AT5G26320, AT5G25320, RHS19, AT4G17453, RTFL15, AT4G37810,
RPL34, AT4G10895, AT5G13720, AT5G61560, AT1G55840, AT3G19440, AT1G30020, MYB66, AT1G12672, AT3G63090, AT2G36210, CYP710A3, AT1G22040, HAI1, MLO1, AT2G29810, SK14, AT5G19050, AT4G11930, GolS4, AT1G15490, F3H, AT3G05727, AT5G16040, AT4G26340,
LBD1, AT1G09575, STY8, MAP70-4, AT4G37690, SVL2
